EXOSC10
Homo sapiens, Harmonizome dataset Pathway Commons Protein-Protein Interactions

exosome component 10.  (NCBI Entrez Gene Database, 5394)

Link: http://www.ncbi.nlm.nih.gov/gene/5394
Set type: interacting protein
Association: protein-protein associations from low-throughput or high-throughput protein-protein interaction data
Measurement: association by data aggregation

Genes (1390):
AAK1, ABCD3, ABCF1, ABCF3, ACACA, ACIN1, ACOT8, ACOX1, ACSM2B, ACTB, ACTBL2, ACTC1, ACTL6A, ACTN4, ACTR1A, ACTR2, ADD3, ADNP, AFG2A, AFG2B, AGRN, AHCY, AHNAK, AICDA, AIFM1,
AIMP1, AIMP2, AKAP8, ALB, ALDH1B1, ALDH3A2, ALYREF, AMPD1, ANAPC1, ANAPC2, ANAPC7, ANLN, ANP32A, ANXA1, ANXA11, ANXA2, ANXA7, AP1B1, AP2A1, AP2B1, AP2M1, AP3B1, APBB1IP, API5, APOB,
AQR, ARAP1, ARCN1, ARF4, ARF5, ARFGEF2, ARFIP1, ARG1, ARGLU1, ARHGEF1, ARHGEF2, ARID1A, ASAH1, ASF1A, ATAD3A, ATG3, ATG4B, ATG7, ATM, ATP1A2, ATP2A2, ATP5F1A, ATP5F1B, ATR, ATRX,
AURKA, AURKB, AZI2, AZU1, B9D1, BABAM1, BAG4, BAIAP2L1, BANF1, BAZ1A, BCAP31, BCAS2, BCKDHA, BCL7C, BCLAF1, BID, BLM, BMP2K, BMS1, BRD2, BRD4, BRD7, BRD8, BRIX1, BTAF1,
BUB1, BUB1B, BUB3, BZW1, BZW2, C18orf32, C19orf53, C1D, C1QBP, C8orf33, CAD, CALCOCO2, CALR, CAMK1D, CAMK2D, CAMK2G, CAMKK2, CAND1, CAPG, CAPRIN1, CAPZA1, CARD10, CAT, CAVIN1, CBR3,
CBS, CCDC59, CCDC86, CCNB1, CCNT1, CCT2, CCT3, CCT4, CCT5, CCT6A, CCT7, CCT8, CDC16, CDC20, CDC23, CDC27, CDC5L, CDC73, CDK1, CDK12, CDK3, CDK9, CDKN2AIP, CGN, CHD1L,
CHD3, CHD4, CHD7, CHD8, CHEK1, CHERP, CHLSN, CHMP2A, CHPF, CIB1, CIRBP, CKAP4, CKAP5, CKB, CLASP1, CLINT1, CLP1, CLTC, CLTCL1, CMSS1, CNBP, CNN3, CNOT1, CNOT10, CNOT12,
CNOT3, CNTRL, COA6, COIL, COL8A1, COPA, COPB1, COPB2, COPE, COPG1, COPG2, COPS3, COPS5, COPS6, COXFA4, CPNE3, CPSF1, CPSF2, CPSF3, CPSF4, CPSF6, CPSF7, CPT1A, CSE1L, CSK,
CSNK2A1, CSTB, CSTF3, CTCF, CTNNA1, CTNND1, CTPS1, CTSA, CTSG, CTTN, CUL1, CUL3, CWC15, DAP3, DARS1, DAZAP1, DBN1, DCD, DCTN1, DCTN2, DDB1, DDOST, DDR1, DDX1, DDX17,
DDX18, DDX19A, DDX19B, DDX20, DDX21, DDX23, DDX24, DDX27, DDX39A, DDX39B, DDX3X, DDX3Y, DDX41, DDX42, DDX46, DDX47, DDX5, DDX50, DDX54, DDX6, DEPDC7, DGAT2L7P, DHX15, DHX30, DHX57,
DHX8, DHX9, DIAPH1, DIAPH3, DIDO1, DIMT1, DIS3, DIS3L, DKC1, DLAT, DLST, DMAP1, DNAAF4, DNAJA1, DNAJC10, DNAJC13, DNAJC9, DNM1L, DNM2, DOCK1, DOCK2, DOCK5, DOCK8, DOK6, DPF2,
DRG1, DSC1, DSG1, DSP, DST, DTYMK, DUS3L, DUT, DYNC1H1, DYNC1I2, DYNC1LI1, DYNC1LI2, DYNLL1, EBNA1BP2, ECPAS, ECT2, EDC4, EEA1, EEF1A1, EEF1A2, EEF1B2, EEF1D, EEF1G, EEF2, EEFSEC,
EFTUD2, EGFR, EHD1, EHD4, EHMT1, EIF2A, EIF2B4, EIF2D, EIF2S1, EIF2S2, EIF2S3, EIF3A, EIF3B, EIF3C, EIF3D, EIF3E, EIF3F, EIF3G, EIF3H, EIF3I, EIF3L, EIF3M, EIF4A1, EIF4A2, EIF4A3,
EIF4E2, EIF4G1, EIF4G2, EIF5A, EIF5B, EIF6, ELAVL1, ELF1, ELF2, ELP1, EMD, ENAH, ENO1, ENO2, EPB41L2, EPB41L3, EPB41L5, EPPK1, EPRS1, EPS15L1, EPS8L2, ERAL1, ERCC1, ERCC6L, ESR1,
ESR2, ETF1, ETV6, EWSR1, EXOC1, EXOC2, EXOC3, EXOC4, EXOC5, EXOC7, EXOSC1, EXOSC2, EXOSC3, EXOSC4, EXOSC5, EXOSC6, EXOSC7, EXOSC8, EXOSC9, EZR, FAF1, FAM120A, FANCD2, FANCI, FARP1,
FARSB, FASN, FAU, FBL, FBXO22, FEN1, FER, FERMT1, FERMT3, FHOD1, FIP1L1, FLCN, FLG2, FLII, FLNA, FLNB, FMR1, FNIP1, FOXRED1, FTSJ3, FUBP1, FUS, FXR2, FYTTD1, G3BP1,
G3BP2, GABARAP, GABARAPL2, GAK, GANAB, GAPDH, GAR1, GATAD2A, GATAD2B, GCC2, GCN1, GEMIN4, GEMIN5, GEMIN6, GFAP, GIGYF2, GLA, GMPPA, GMPS, GNA14, GNAS, GNB3, GNL3, GOLGA2, GOLGB1,
GPC4, GPC6, GPRC5A, GPS2, GRSF1, GRWD1, GSDME, GSK3A, GSK3B, GSN, GSPT1, GSTP1, GTF2I, GTF3C1, GTF3C2, GTF3C3, GTF3C4, GTF3C5, GTPBP1, GTPBP4, GULP1, GYS1, H1-0, H1-1, H1-10,
H1-2, H1-4, H1-5, H2AC4, H2AX, H2AZ2, H2BC12, H2BC12L, H2BC13, H2BC21, H3C2, H4C6, HACD3, HADHA, HADHB, HAT1, HAUS7, HBS1L, HDAC1, HDAC2, HDAC6, HDGF, HDLBP, HEBP1, HELLS,
HIC2, HIP1R, HIRA, HLA-B, HLTF, HMGB1, HNRNPA0, HNRNPA1, HNRNPA1L2, HNRNPA2B1, HNRNPA3, HNRNPAB, HNRNPC, HNRNPCL1, HNRNPD, HNRNPDL, HNRNPF, HNRNPH1, HNRNPH2, HNRNPH3, HNRNPK, HNRNPL, HNRNPM, HNRNPR, HNRNPU,
HNRNPUL1, HNRNPUL2, HP1BP3, HPRT1, HRNR, HSD17B10, HSD17B4, HSDL2, HSP90AA1, HSP90AA2P, HSP90AB1, HSP90B1, HSPA12A, HSPA1B, HSPA1L, HSPA4, HSPA5, HSPA6, HSPA7, HSPA8, HSPA9, HSPB1, HSPD1, HSPE1, HSPH1,
HTATSF1, HUWE1, IARS1, IDS, IGF2BP1, IGF2BP2, IGF2BP3, IK, IKBKE, ILF2, ILF3, ILK, IMMT, INTS1, INTS10, INTS12, INTS13, INTS14, INTS15, INTS3, INTS6, INTS8, IPO5, IPO7, IPO9,
IQGAP1, ITGB4, ITPK1, JUP, KANK2, KANSL1, KARS1, KBTBD6, KCNH2, KDM1A, KEAP1, KHDRBS1, KHSRP, KIF11, KIF21A, KIF27, KIF2A, KIF2C, KIF4A, KIFBP, KIFC1, KLB, KMT2D, KNL1, KPNA1,
KPNA2, KPNB1, KRT1, KRT10, KRT13, KRT14, KRT15, KRT16, KRT17, KRT18, KRT19, KRT2, KRT24, KRT4, KRT5, KRT6A, KRT6B, KRT6C, KRT7, KRT71, KRT73, KRT75, KRT77, KRT78, KRT8,
KRT80, KRT9, KTI12, KTN1, KYAT3, LACTB, LAMB1, LAMB2, LARP1, LARP4B, LARS1, LAS1L, LCAT, LDLRAP1, LENG9, LGALS3BP, LGALS7B, LGMN, LIG3, LIMA1, LIMS1, LIN28B, LLGL1, LMNA, LMO7,
LRRC1, LRRC40, LRRC47, LRRC59, LRWD1, LSM2, LUC7L2, LYAR, LYZ, MACF1, MAD1L1, MAGED2, MAGEE2, MAP1B, MAP2K2, MAP2K3, MAP2K4, MAP2K7, MAP3K11, MAP3K14, MAP7, MAPK14, MAPK8, MAPKAPK2, MARK1,
MARK2, MARK3, MARK4, MARS1, MATR3, MBD3, MCM3, MDH2, MDN1, MED1, MED12, MED12L, MED16, MED17, MED4, MELK, MET, METTL13, METTL17, MIDEAS, MIF, MKI67, MLEC, MLH1, MLKL,
MLLT1, MNDA, MORF4L1, MORF4L2, MOV10, MPG, MPHOSPH6, MPP2, MRE11, MRPS15, MRPS22, MRPS23, MRPS9, MRTO4, MSH2, MSH3, MSH6, MTA2, MTA3, MTHFD1, MTREX, MVP, MYBBP1A, MYH13, MYH14,
MYH4, MYH7, MYH7B, MYH9, MYL6, MYL6B, MYLK2, MYO15B, MYO1B, MYO1C, MYO1D, NAA38, NACA, NACC1, NAP1L1, NAT10, NBN, NCAPD2, NCAPG, NCAPH, NCCRP1, NCOA3, NCOA7, NCOR1, NCOR2,
NDC80, NEBL, NEDD4, NEFH, NEK9, NELFB, NELFCD, NF1, NFIC, NFKB2, NIBAN2, NIP7, NIPBL, NIPSNAP1, NIPSNAP2, NKRF, NOLC1, NOMO1, NOMO2, NONO, NOP2, NOP56, NPM1, NQO2, NR2C2,
NR2F2, NR2F6, NRF1, NRG1, NRIP1, NSF, NSMAF, NSUN2, NSUN5, NUAK1, NUCLEOLIN, NUDC, NUDT1, NUDT16L1, NUDT21, NUF2, NUMA1, NUP107, NUP153, NUP155, NUP210, NUP37, NUP88, NUP93, NXF1,
OLA1, ORC2, ORC3, OXSR1, PABPC1, PABPC4, PABPN1, PAK1, PAK4, PALS2, PARP1, PARP2, PARP4, PARVA, PARVB, PAXIP1, PBRM1, PCBD1, PCBP1, PCBP2, PCF11, PCNT, PDCD6IP, PDHB, PDIA4,
PDIA6, PDLIM7, PDPK1, PDXK, PELO, PELP1, PES1, PFKM, PFKP, PFN1, PGAM5, PHB1, PHGDH, PICALM, PIGK, PIK3R4, PIM1, PIP, PKM, PKN1, PKN2, PKP3, PLEC, PLK1, PLOD1,
PLRG1, PNN, POF1B, POFUT2, POGZ, POLD1, POLDIP3, POLE, POLG, POLR1A, POLR1C, POLR1E, POLR2A, POLR2E, POLR3A, POLR3B, POLR3C, POLR3D, POLR3E, POLRMT, POM121, PPA1, PPFIA1, PPIA, PPL,
PPM1D, PPP1CA, PPP1CC, PPP2CA, PPP2R1A, PPP2R1B, PPP2R2B, PPRC1, PRCC, PRDX1, PRDX2, PRDX3, PRDX4, PRH2, PRKAA1, PRKAA2, PRKAB1, PRKAB2, PRKACA, PRKAG1, PRKAG2, PRKCA, PRKCD, PRKCI, PRKCSH,
PRKCZ, PRKDC, PRMT1, PRP4K, PRPF19, PRPF3, PRPF4, PRPF40A, PRPF6, PRPF8, PSIP1, PSMA2, PSMA4, PSMA6, PSMA7, PSMB1, PSMB4, PSMC1, PSMC2, PSMC3, PSMC4, PSMC5, PSMC6, PSMD1, PSMD11,
PSMD12, PSMD13, PSMD2, PSMD3, PSMD4, PSME3, PSTPIP2, PTBP1, PTBP2, PTBP3, PTCD3, PTGES2, PTK2B, PTPN23, PUF60, PUM1, PUM2, PURA, PURB, PWP1, PWP2, QARS, RAB3GAP2, RACGAP1, RACK1,
RAD18, RAD21, RAD50, RAE1, RALY, RAN, RANBP2, RANBP6, RANGAP1, RARS1, RAVER1, RBBP4, RBBP5, RBBP7, RBM10, RBM14, RBM15, RBM17, RBM28, RBM39, RBM4, RBM45, RBM7, RBMX, RBMXL2,
RCBTB1, RCC2, RCN2, RCOR1, RDX, RFC1, RFC2, RFC3, RFC4, RFC5, RFX1, RFX5, RIF1, RIMS2, RING1, RIOK1, RNASE3, RNF130, RNF17, RNF2, RNF32-DT, RNMT, RO60, ROCK2, RPA1,
RPA2, RPA3, RPE, RPF2, RPL10, RPL10A, RPL10L, RPL11, RPL12, RPL13, RPL13A, RPL14, RPL15, RPL17, RPL18, RPL18A, RPL19, RPL21, RPL22, RPL23, RPL23A, RPL24, RPL26L1, RPL27, RPL27A,
RPL28, RPL29, RPL3, RPL30, RPL31, RPL32, RPL34, RPL35, RPL35A, RPL36, RPL36A, RPL36AL, RPL37A, RPL38, RPL4, RPL5, RPL6, RPL7, RPL7A, RPL7L1, RPL8, RPLP0, RPLP1, RPLP2, RPN1,
RPN2, RPS10, RPS11, RPS12, RPS13, RPS14, RPS15A, RPS16, RPS17, RPS18, RPS19, RPS2, RPS20, RPS21, RPS23, RPS24, RPS25, RPS26, RPS27, RPS27L, RPS28, RPS29, RPS3, RPS3A, RPS4X,
RPS5, RPS6, RPS6KA1, RPS6KA3, RPS6KA4, RPS6KA6, RPS6KB2, RPS7, RPS8, RPS9, RPSA, RPUSD3, RRBP1, RRP1, RRP12, RRP1B, RRS1, RSL1D1, RTCB, RUVBL1, RUVBL2, RXRB, S100A7, S100A8, S100A9,
SACK1H, SART1, SCAF8, SCRIB, SCYL2, SDHA, SDHB, SEC23A, SEC23B, SEC24A, SEC24B, SEC24C, SEC31B, SEC61B, SEH1L, SEMG2, SENP3, SEPTIN7, SEPTIN9, SERBP1, SERPINB12, SERPINB4, SETX, SF3A1, SF3A2,
SF3A3, SF3B1, SF3B2, SF3B3, SF3B4, SFI1, SFN, SFPQ, SGPL1, SHC1, SHOC2, SHROOM3, SIK2, SIK3, SIN3A, SIRT7, SKIC2, SLC25A3, SLC25A5, SLC25A6, SLC71A2, SLK, SMARCA2, SMARCA4, SMARCA5,
SMARCAD1, SMARCAL1, SMARCB1, SMARCC1, SMARCC2, SMARCD1, SMARCE1, SMC1A, SMC2, SMC3, SMC4, SMCHD1, SMN2, SNAPC4, SND1, SNRNP200, SNRNP40, SNRNP70, SNRPA, SNRPA1, SNRPB, SNRPB2, SNRPC, SNRPD1, SNRPD2,
SNRPD3, SNRPE, SNRPG, SNUPN, SNW1, SNX12, SNX2, SP1, SPEN, SPI1, SPOUT1, SPR, SPTAN1, SPTBN1, SPTBN2, SQSTM1, SREK1, SRP14, SRP19, SRP54, SRP68, SRP72, SRP9, SRPK1, SRRM1,
SRRM2, SRSF1, SRSF10, SRSF11, SRSF2, SRSF3, SRSF4, SRSF5, SRSF6, SRSF7, SSB, SSBP1, SSR1, SSR4, SSRP1, SSUH2, STAB1, STAG1, STAG2, STAT3, STAU1, STBD1, STK10, STK24, STK3,
STK31, STK33, STK4, STRAP, SUB1, SUGT1, SUMO1, SUMO2, SUPT16H, SUPV3L1, SURF4, SURF6, SYK, SYMPK, SYNCRIP, TAF12, TAF15, TAF5L, TAF9, TANC2, TANK, TAOK1, TARDBP, TBC1D15, TBK1,
TBKBP1, TBL1XR1, TCEANC2, TCP1, TECR, TEFM, TEX10, TF, TFAM, TFG, TFRC, TGM3, THAP1, THEM6, THOC1, THOC2, THOC6, THRAP3, TIA1, TIAL1, TIMM50, TLN1, TLN2, TMED10, TMED2,
TMED9, TMEM160, TMOD3, TMPO, TNFAIP2, TNIK, TNK1, TNK2, TNPO1, TNRC6B, TOP1, TOP2A, TOP2B, TOX4, TP53BP1, TPI1, TPR, TPX2, TRA2A, TRAP1, TRIM21, TRIM28, TRIP12, TRIP13, TRMT1L,
TRRAP, TRUB1, TSG101, TSR1, TSR2, TTC21B, TTK, TTN, TUBA1B, TUBA1C, TUBA3E, TUBA4A, TUBB, TUBB1, TUBB2A, TUBB3, TUBB4B, TUBG1, TUBGCP2, TUBGCP3, TUBGCP4, TUFM, TWF1, TXN, U2AF1,
U2AF2, U2SURP, UBA5, UBA52, UBB, UBC, UBD, UBE2M, UBE2N, UBE2Q1, UBE2S, UBL4A, UBN1, UBR3, UBTF, UCHL5, ULK3, UMPS, UNC45A, UNC80, UPF1, UPF2, UPF3A, USO1, USP10,
USP16, USP21, USP24, USP39, USP48, UTRN, VASP, VCP, VIM, VMAC, VPS13D, VPS33A, VPS33B, VPS36, VPS41, VPS51, VRK1, WAPL, WBP2, WDFY3, WDR18, WDR33, WDR36, WDR5, WDR77,
WIZ, WNK4, WRNIP1, XPO1, XPO5, XPO6, XRCC1, XRCC5, XRCC6, XRN1, XRN2, YAE1, YBEY, YBX1, YBX3, YEATS4, YLPM1, YTHDC2, YTHDF2, YWHAE, YWHAG, YWHAQ, YWHAZ, YY1, ZBTB7C,
ZC2HC1A, ZC3H18, ZC3H4, ZC3HAV1, ZC3HAV1L, ZC3HC1, ZFP91, ZFR, ZNF326, ZNF510, ZNF512B, ZNF598, ZNF638, ZNF787, ZSWIM9
